microRNA set: Megakaryocyte-Erythroid Progenitor Cells
Species: Homo sapiens
Database: miEAA, miRWalk Organs mature

microRNAs (1):
- hsa-miR-150-5p
